MDM2
Homo sapiens, miEAA, NPInter mature

microRNAs (187):
hsa-miR-23a-3p, hsa-miR-433-3p, hsa-miR-892b, hsa-miR-223-3p, hsa-miR-518a-3p, hsa-miR-320c, hsa-miR-607, hsa-miR-511-5p, hsa-miR-222-3p, hsa-miR-199b-5p, hsa-miR-1304-5p, hsa-miR-2113, hsa-miR-363-5p, hsa-miR-758-3p, hsa-miR-300, hsa-miR-3129-5p, hsa-miR-376a-3p, hsa-miR-545-3p, hsa-miR-548k, hsa-miR-577, hsa-miR-320b, hsa-miR-23c, hsa-miR-154-3p, hsa-miR-518c-3p, hsa-miR-1284,
hsa-miR-520e-3p, hsa-miR-29c-3p, hsa-miR-339-5p, hsa-miR-144-3p, hsa-miR-190a-5p, hsa-miR-151b, hsa-miR-873-5p, hsa-miR-186-3p, hsa-miR-96-3p, hsa-miR-551b-5p, hsa-miR-302d-3p, hsa-miR-199a-5p, hsa-miR-380-3p, hsa-miR-4676-3p, hsa-miR-876-3p, hsa-miR-302c-3p, hsa-miR-142-3p, hsa-miR-20b-3p, hsa-miR-135a-5p, hsa-miR-520c-3p, hsa-miR-767-3p, hsa-miR-214-5p, hsa-miR-93-3p, hsa-miR-195-3p, hsa-miR-520a-5p,
hsa-miR-181d-5p, hsa-miR-193a-3p, hsa-miR-219a-2-3p, hsa-miR-200b-3p, hsa-miR-135b-3p, hsa-miR-140-3p, hsa-miR-25-3p, hsa-miR-518d-3p, hsa-miR-454-3p, hsa-miR-199a-3p, hsa-miR-199b-3p, hsa-miR-595, hsa-miR-181a-3p, hsa-miR-4429, hsa-miR-518f-3p, hsa-miR-221-3p, hsa-miR-145-3p, hsa-miR-548x-3p, hsa-miR-582-3p, hsa-miR-1290, hsa-miR-580-3p, hsa-miR-130a-3p, hsa-miR-379-3p, hsa-miR-193b-3p, hsa-miR-23b-3p,
hsa-miR-29a-5p, hsa-miR-34c-3p, hsa-miR-103a-2-5p, hsa-miR-1253, hsa-miR-369-3p, hsa-miR-548b-3p, hsa-miR-3065-3p, hsa-miR-136-3p, hsa-miR-194-5p, hsa-miR-1305, hsa-miR-431-3p, hsa-miR-32-3p, hsa-miR-367-3p, hsa-miR-4270, hsa-miR-106b-3p, hsa-miR-567, hsa-miR-29a-3p, hsa-miR-299-3p, hsa-miR-26a-2-3p, hsa-miR-942-5p, hsa-miR-3133, hsa-miR-340-5p, hsa-miR-92b-3p, hsa-miR-429, hsa-miR-519d-3p,
hsa-miR-588, hsa-miR-520b-3p, hsa-miR-181b-5p, hsa-miR-3130-3p, hsa-miR-301b-3p, hsa-miR-4325, hsa-miR-4278, hsa-miR-500a-3p, hsa-miR-4458, hsa-miR-491-3p, hsa-miR-374b-3p, hsa-miR-4307, hsa-miR-624-3p, hsa-miR-409-5p, hsa-miR-493-5p, hsa-miR-192-3p, hsa-miR-374a-3p, hsa-miR-1257, hsa-miR-502-3p, hsa-miR-3666, hsa-miR-151a-3p, hsa-miR-5590-3p, hsa-miR-301a-3p, hsa-miR-3074-3p, hsa-miR-373-3p,
hsa-miR-29b-2-5p, hsa-miR-4268, hsa-miR-19b-1-5p, hsa-miR-4311, hsa-miR-548g-3p, hsa-miR-3128, hsa-miR-605-5p, hsa-miR-520d-5p, hsa-miR-501-3p, hsa-miR-33a-3p, hsa-miR-200c-3p, hsa-miR-330-3p, hsa-miR-376b-3p, hsa-miR-363-3p, hsa-miR-155-3p, hsa-miR-4295, hsa-miR-381-3p, hsa-miR-302e, hsa-miR-409-3p, hsa-miR-190b-5p, hsa-miR-302a-3p, hsa-miR-187-3p, hsa-miR-593-3p, hsa-miR-224-5p, hsa-miR-181c-3p,
hsa-miR-16-2-3p, hsa-miR-7-1-3p, hsa-miR-551b-3p, hsa-miR-744-3p, hsa-miR-4500, hsa-miR-338-3p, hsa-miR-3187-3p, hsa-miR-106a-3p, hsa-miR-320e, hsa-miR-3929, hsa-miR-561-3p, hsa-miR-410-3p, hsa-miR-571, hsa-miR-130b-3p, hsa-miR-372-3p, hsa-miR-944, hsa-miR-518b, hsa-miR-215-5p, hsa-miR-129-5p, hsa-miR-1294, hsa-miR-3529-5p, hsa-miR-589-3p, hsa-miR-548d-3p, hsa-miR-487a-3p, hsa-miR-548s,
hsa-miR-3176, hsa-miR-302b-3p, hsa-miR-526b-3p, hsa-miR-1182, hsa-miR-196b-3p, hsa-miR-1287-5p, hsa-miR-26a-1-3p, hsa-miR-670-3p, hsa-miR-486-3p, hsa-miR-33b-3p, hsa-miR-6884-5p, hsa-miR-92a-1-5p
